RNA localization: abnormal
Candida albicans SC5314, Candida Genome Database phenotype annotations

Localization of specific RNAs within the cell.

Genes whose perturbation gives this phenotype (1):
- SHE3 (She3p): null, homozygous diploid, classical genetics PMID:19779551
